phagophore assembly site
Schizosaccharomyces pombe, Gene Ontology annotations

Punctate structures proximal to the endoplasmic reticulum which are the sites where the Atg machinery assembles upon autophagy induction.

Identifier: GO:0000407
Synonyms: PAS
Parent terms: is a cellular anatomical structure; part of cytoplasm
Child terms with annotated genes: phagophore assembly site membrane (21)
Aspect: cellular component
Evidence codes: EXP inferred from experiment; IBA biological aspect of ancestor; IC inferred by curator; IDA direct assay; IEA electronic annotation; ISO sequence orthology; ISS sequence or structural similarity

Genes annotated directly (26):
- atg1 (autophagy serine/threonine protein kinase Atg1): is active in, IDA PMID:23950735; IBA
- atg101 (protein Atg101): is active in, IDA PMID:23950735; IBA
- atg11 (autophagy associated protein kinase regulator Atg11): is active in, IDA PMID:23950735
- atg13 (autophagy-associated protein kinase regulatory subunit Atg13): is active in, IDA PMID:23950735; IDA PMID:31941401; IBA | located in, IEA
- atg14 (protein Atg14): is active in, IDA PMID:23950735; IDA PMID:31941401
- atg16 (protein Atg16): is active in, IDA PMID:23950735; IDA PMID:31941401
- atg17 (autophagy-associated protein kinase activator Atg17): is active in, IDA PMID:23950735; IDA PMID:31941401; IBA
- atg1801 (WD repeat-containing protein Atg1801): is active in, IDA PMID:23950735
- atg1802 (phosphatidylinositol-3,5-bisphosphate binding protein Atg1802): is active in, IDA PMID:23950735; IDA PMID:31941401
- atg1803 (WD repeat-containing protein Atg1803): is active in, IDA PMID:23950735
- atg2 (autophagy-associated protein Atg2): is active in, IDA PMID:23950735; IDA PMID:31941401; IBA
- atg20 (sorting nexin Atg20): is active in, IDA PMID:27737912; IBA
- atg24 (autophagy associated protein Atg24): is active in, IDA PMID:27737912; IBA
- atg2402 (autophagy associated protein): is active in, IDA PMID:27737912; IDA PMID:31941401; IBA
- atg3 (autophagy-associated protein Atg3): is active in, IBA
- atg38 (protein Atg38): is active in, IDA PMID:31941401
- atg4 (Atg8 deconjugator Atg4): is active in, IC | located in, ISS; IEA
- atg5 (autophagy-associated protein Atg5): is active in, IDA PMID:23950735; IDA PMID:31941401
- atg6 (beclin family protein): is active in, IDA PMID:23950735; IBA
- atg7 (activating enzyme Atg7p): is active in, IBA
- atg8 (autophagy-associated protein Atg8): is active in, IDA PMID:31941401
- atg9 (autophagy-associated protein Atg9): is active in, IDA PMID:23950735; IDA PMID:31941401; IBA
- ctl1 (choline transmembrane transporter family protein): is active in, IDA PMID:23950735
- epr1 (ATPase co-chaperone protein): is active in, EXP PMID:32735772 | located in, IEA
- irs4 (ENTH/VHS domain protein): is active in, ISO
- pik3 (phosphatidylinositol 3-kinase Pik3): is active in, IBA

Further genes annotated to more specific terms (3):
- atg12 (autophagy-associated ubiquitin-like modifier Atg12)
- atg10 (autophagy C terminal domain family protein)
- ypt1 (GTPase Ypt1)
